# FOXO3A (human)

Organism: Homo sapiens
Source: Enrichr library TRANSFAC and JASPAR PWMs
Set type: genes with a predicted binding motif of a transcription factor near the promoter
Resource: http://jaspar.genereg.net/html/DOWNLOAD/

Genes (811):
MARCHF2, AARSD1, AASS, ABCA9, ABCC10, ABHD17A, ABL2, ABR, ACBD5, ACER3, ACKR4, ACOT7, ACTG2, ACY3, ADA, ADCK1, ADGRE3, ADGRE5, ADH5, ADISSP, AFM, AGA, AGMAT, AHCTF1, AK4,
AKAP17A, ALDOA, ALG8, ALKBH4, ALOX12, ALOX15B, AMBP, ANAPC5, ANGPTL5, ANGPTL6, ANKH, ANKLE1, ANP32B, ANXA9, AP1S3, APOBEC3H, APOM, APOOL, AR, ARF1, ARHGEF19, ARL17A, ARL17B, ARL4D, ARSF,
ASB15, ASCC2, ASTN1, ASXL1, ATAD5, ATF7, ATG4C, ATN1, ATP13A2, ATP5F1B, ATP6V1G1, ATXN2, AURKAIP1, B3GNT6, B4GALT7, B9D2, BAG2, BAG3, BAG6, BBS7, BCAS4, BCAT2, BCL10, BCL2L11, BCL2L13,
BEST1, BEX4, BICRA, BIN1, BIN2, BIRC5, BLTP1, BMPR2, BOLA2, BOLA2B, BORCS6, BRAT1, BRF2, BRME1, BSDC1, BSPH1, BTF3, BTN1A1, BTN2A2, BTRC, C10orf62, C11orf58, C11orf87, C14orf93, C1ORF15-NBL1,
C1orf162, C1QTNF1, C22orf15, C2CD4A, C2CD4B, C2CD5, C2orf78, C2orf80, C4orf36, C6orf141, CABIN1, CACTIN, CALR, CAMK2A, CARS1, CBL, CBY1, CCDC117, CCDC124, CCDC25, CCDC38, CCDC54, CCDC74A, CCDC74B, CCNC,
CCND1, CCNH, CCPG1, CD160, CD1E, CD2, CD300LG, CDH9, CDKN1B, CDV3, CELA1, CFAP43, CFP, CGREF1, CHAF1A, CHCHD1, CHODL, CHRNA6, CLDN18, CLDN23, CLDN6, CLEC10A, CLEC4G, CLK1, CLVS1,
CMTM7, CNDP2, CNIH3, CNKSR1, CNN2, CNNM1, COMMD4, COQ10A, COQ5, COQ7, COX18, COX7B2, CPA4, CPS1, CPT2, CRB3, CRISPLD1, CRLF3, CROCC, CSGALNACT1, CSNK1G2, CT45A1, CTDSPL2, CTRC, CTTNBP2,
CTXN2, CWC25, CXCR1, CXXC1, CYP11A1, CYP11B2, CYP2W1, DAGLB, DAZAP2, DCAF4L1, DCDC2, DDX23, DDX4, DENND2B, DGAT2L6, DHDDS, DHX34, DHX57, DLC1, DLG1, DNAJB11, DNAJC1, DNAJC15, DNAJC8, DNM1,
DNM1L, DNMBP, DNPEP, DNPH1, DOCK6, DPF1, DPF2, DPM3, DPPA2, DPRX, DRAM1, DRC2, DRICH1, DSG2, DSG3, DUS3L, DYNC1LI1, DYNLT1, EBAG9, ECD, ECHDC1, ECM1, ECSIT, EDARADD, EEF1AKMT1,
EFCAB14, EIF3C, EIF4G1, ELAVL1, ELMOD3, EML2, ENAH, ENPEP, EP300, EPB41, EPO, EPS15L1, ERCC1, ESCO2, ESR1, ETFB, ETV3L, EXO5, EZR, F11R, FABP7, FAF1, FAF2, FAM120A, FAM120C,
FAM124B, FAM131C, FAM13A, FAM151B, FAM167B, FAM187B, FAM217A, FAM9C, FASLG, FBXL4, FBXO11, FBXO17, FBXO28, FBXO42, FCAMR, FEZ1, FGB, FHL2, FIBIN, FKBPL, FNBP4, FRAT2, FRMD4B, FRRS1, FUNDC2,
G6PC1, GABRA1, GABRB3, GAL3ST3, GALK1, GALNTL5, GAS2L2, GAS2L3, GBGT1, GCH1, GCNT1, GDAP1L1, GET3, GFM2, GFRA1, GIGYF2, GIMAP6, GIPC3, GIPR, GJB1, GJB6, GJD3, GLT8D1, GMEB1, GOLGA7B,
GOLM1, GON7, GOT2, GPATCH2, GPN2, GPR137B, GPR6, GPR68, GPR85, GPS2, GRINA, GSDMB, GSR, GTF3C6, GYPC, H2AZ2, HAVCR2, HCN3, HEBP2, HEMGN, HEPHL1, HERC4, HIC2, HID1, HLA-B,
HLA-DQA2, HNF4A, HNRNPL, HNRNPM, HOXC4, HOXC6, HOXD1, HRH1, HRH2, HSPB1, HSPB3, HTATIP2, HYCC1, HYDIN, ID1, IDH1, IFNA5, IFNGR2, IFNL1, IGDCC3, IGFBPL1, IL15, IL20RA, IL26, IL2RG,
IL33, IL34, IL36RN, IL7, ILDR1, INSIG2, INTS6L, IPCEF1, IPO11, IPO7, IRAK1BP1, ITGB2, IZUMO2, JADE1, JADE3, JAM2, KANSL2, KAT8, KATNAL2, KCNB2, KCNMB3, KCTD15, KDR, KDSR, KEAP1,
KIAA0040, KIAA0319, KIAA0586, KIAA0930, KIF3B, KLB, KLHL34, KLHL36, KLK14, KRT18, KXD1, LARP4B, LARS2, LAS1L, LDLRAD3, LINC02870, LINC03040, LIPE, LIPH, LOC100129636, LOC100293516, LOC100505503, LOC147646, LOC147670, LOC150786,
LONP2, LRIT3, LRRC10B, LRRC36, LRRC47, LRRC57, LRRK1, LUC7L, MAD2L1BP, MAN2B2, MAP3K10, MAST1, MB, MBD3L2, MBLAC2, MBNL2, MCM10, MED12, MED16, MED21, MEN1, MERTK, METTL2B, MFN1, MGAT4B,
MICOS10, MICU2, MIEN1, MLLT1, MLST8, MORN3, MORN4, MOSPD2, MPV17L, MPZ, MRPL13, MRPS10, MRPS27, MRPS9, MTCL2, MTFMT, MTO1, MUC16, MVK, MYCN, MYL12A, MYO9B, MYOZ1, MYPN, NANOGNB,
NAPSA, NBL1, NCALD, NCMAP, NCOA2, NDE1, NDUFA1, NEK6, NFATC2IP, NFIX, NFKB2, NFKBIZ, NIPA2, NLE1, NLRC4, NLRP8, NME1, NME1-NME2, NOL6, NOS2, NOTO, NPEPPS, NPY1R, NR2C2, NRBP1,
NUBP1, NUFIP1, NXN, OASL, OAZ2, OMG, OR10H1, ORM1, P2RY4, P3H2, PAF1, PAH, PAIP2B, PAPOLG, PAQR5, PARD3, PARL, PATE2, PATJ, PATL1, PAXBP1, PCP4, PCSK5, PDCL, PDCL3,
PDE6G, PDGFRL, PDHA2, PDK4, PES1, PEX13, PFN4, PGCKA1, PGP, PHAF1, PHYHD1, PHYHIP, PIAS4, PIGK, PKN2, PKNOX1, PLAUR, PLCD1, PLD3, PLEKHG4, PLEKHN1, PLSCR3, PMM1, PNPLA5, POLI,
POLR2G, POLR3E, POLR3K, PORCN, PPA1, PPDPFL, PPIP5K2, PPP1R14A, PPP1R15A, PPP2R1B, PPP6R3, PRAMEF18, PRAMEF19, PRAMEF3, PRDX2, PRDX3, PRKD1, PROS1, PRR27, PRSS37, PRSS8, PSEN1, PSMB7, PSMD12, PSMD9,
PTPN12, PTPN20, PTPRB, PUM1, PYCR2, RAB34, RAB39A, RAB42, RAD51, RAET1E, RAI1, RB1CC1, RBM5, RBP1, RBPJ, RECK, REG4, RELA, REPIN1, RGL1, RHOV, RHOXF1, RILPL1, RILPL2, RMI2,
RND1, RNF114, RNF122, RNF130, RNF19A, ROBO1, RPL11, RPL12, RPL18, RPL23A, RPL36, RPL39, RPL4, RPN1, RPS17, RPS24, RPS3, RPS6, RPTOR, RRN3, RSAD1, RSBN1L, RSPH14, RTBDN, RTKN,
RUNDC1, RYR1, SAAL1, SAMD13, SAT2, SAXO4, SAXO5, SAXO6, SBNO2, SCGB1A1, SCGB2A1, SCN3B, SCNN1G, SDC1, SDC4, SDCCAG8, SDHAF1, SEC14L5, SEC22B, SEC61B, SEH1L, SELENBP1, SELENOM, SEM1, SEPHS1,
SEPTIN4, SERTAD1, SF3B2, SGF29, SH3GL1, SHBG, SHLD1, SHMT1, SIK2, SIRT6, SIT1, SIX4, SLC16A13, SLC22A5, SLC35E2B, SLC35E3, SLC35F5, SLC60A2, SLC71A2, SLC7A2, SLCO2B1, SLFN14, SMARCB1, SMU1, SMYD1,
SNRNP70, SNRPE, SNRPG, SNW1, SNX21, SNX4, SOD2, SON, SORBS1, SOWAHA, SPAG4, SPATA31A1, SPATA31A3, SPATA31A6, SPATA31C1, SPATC1, SPATS2L, SPINT1, SPMIP10, SPOP, SPTBN5, SPTSSA, SRARP, SRI, SRP9,
SSX2, SSX2B, SSX3, SSX5, SSX7, ST3GAL4, STAP2, STAR, STARD3, STX11, SULT1A1, SUN1, SYNGR3, SYNPO2L, SYS1, SYVN1, TATDN3, TBCCD1, TBL2, TCERG1, TCF3, TCHP, TCTN2, TEN1, TGFB2,
TGS1, THAP8, THEMIS2, THRAP3, TIGAR, TIMM17A, TIMM9, TKTL1, TLNRD1, TLR1, TM4SF5, TM6SF1, TMC5, TMCC1, TMEM107, TMEM183A, TMEM183BP, TMEM184C, TMEM245, TMEM63A, TMEM92, TMEM98, TMSB10, TNFRSF12A, TNFRSF1B,
TNFRSF9, TNFSF10, TNNI1, TOM1, TOM1L2, TOP2A, TOP3B, TP53BP1, TPCN1, TRAF1, TRAF5, TRIB3, TRIM15, TRIM2, TRIM60, TRIR, TRMU, TRNAU1AP, TRPM6, TSC22D3, TTC1, TTC14, TTLL12, TTLL5, TUBB8,
TULP1, TXLNB, TYSND1, TYW2, UBE2G1, UBE2Q1, UBE2U, UBL5, ULBP2, UQCC2, USP12, USP16, UTP3, UTP6, VAPB, VHLL, VKORC1, VPS36, WASHC5, WDR24, WDR81, WHRN, WIF1, WNT8A, WWC1,
WWP2, XAGE2, XIAP, YAF2, YIPF4, YTHDF2, ZBTB10, ZCCHC13, ZFHX3, ZFR2, ZIK1, ZNF205, ZNF208, ZNF239, ZNF251, ZNF282, ZNF285, ZNF335, ZNF396, ZNF398, ZNF490, ZNF500, ZNF574, ZNF610, ZNF627,
ZNF761, ZNF765, ZNF772, ZNF780A, ZNF813, ZNF837, ZNF879, ZNRF2, ZSCAN10, ZSCAN31, ZYG11B
